Organism: Homo sapiens
Source: miEAA, NPInter mature

microRNAs (5):
- hsa-miR-485-3p
- hsa-miR-9-5p
- hsa-miR-539-3p
- hsa-miR-136-3p
- hsa-miR-331-3p

microRNA set: RP4-659J6.2
